GO term: inorganic ion homeostasis
Species: Homo sapiens
Database: Gene Ontology annotations
Description: Any process involved in the maintenance of an internal steady state of inorganic ions within an organism or cell.
Identifier: GO:0098771
Parent terms: is a chemical homeostasis
Child terms with annotated genes: intracellular iron ion homeostasis (75); intracellular zinc ion homeostasis (34); magnesium ion homeostasis (10); phosphate ion homeostasis (18); sulfate ion homeostasis (1); chloride ion homeostasis (11); copper ion homeostasis (17); manganese ion homeostasis (6); calcium ion homeostasis (200); potassium ion homeostasis (31); sodium ion homeostasis (37); multicellular organismal-level iron ion homeostasis (16); ammonium homeostasis (8)
Aspect: biological process
Further genes annotated only to more specific terms: 399
Evidence codes: IBA biological aspect of ancestor; IEA electronic annotation

Genes annotated directly (3):
- FBXL5 (F-box and leucine rich repeat protein 5): involved in, IEA
- FXN (frataxin): involved in, IEA
- UNC93A (unc-93 homolog A): involved in, IBA
